Disease: primary ciliary dyskinesia 47 and lissencephaly
Species: Xenopus tropicalis
Database: Alliance of Genome Resources disease annotations
Description: A primary ciliary dyskinesia characterized by onset of recurrent respiratory infections and respiratory dysfunction caused by defective mucociliary clearance in early childhood and neurologic features, such as impaired intellectual development and central hypotonia, associated with structural brain abnormalities, most notably lissencephaly and thin or absent corpus callosum, that has material basis in homozygous mutation in the TP73 gene on chromosome 1p36. Situs abnormalities have not been reported.
Identifier: DOID:0070760
Synonyms: CILD47; Primary Ciliary Dyskinesia 47; primary ciliary dyskinesia-47 and lissencephaly
Parent terms: is a lissencephaly; is a autosomal recessive disease; is a primary ciliary dyskinesia
Evidence codes: IEA electronic annotation

Associated genes (1):
- tp73 (tumor protein p73): implicated via orthology, IEA based on TP73 (Hsa)
